Gene set: MP_INCREASED_GLYCEROL_LEVEL
Species: Mus musculus
Database: MSigDB 2026.2.Mm, Mammalian Phenotype Ontology
Description: elevated level of trihydroxy sugar alcohols that are precursors for synthesis of triacylglycerols, and of phospholipids and cellular glucose in the liver and adipose tissue; fat catabolism results in the release of glycerol and fatty acids into the bloodstream to be used as an energy source
Exact source: MP:0003441

Members (30):
Actr6, Akr1b7, Aqp7, Aqp9, Aspm, Bscl2, C1qtnf2, Camsap3, Cav1, Ccdc18, Clpp, Dgki, Dusp3, Ecscr, Fabp2, G0s2, Gk, Glg1, Heatr3, Ift25, Klf15, Lgals12, Lgals7, Pde3b, Ptpn11,
Rpn2, Trappc9, Trmt10a, Zfp763, Zmym4
